FGFR3 (fibroblast growth factor receptor 3)
Homo sapiens, KEA3, STRING library

Content: functional partners from STRING

Associated proteins (1525):
CCNE2, KITLG, CNTN2, UBQLN1, SLIT1, UTF1, CHD4, NFIA, MSX2, PLAT, DOCK1, NFATC4, GPSM3, FGF10, CDH17, MDK, RPS6KA3, SEMA7A, CDC7, ITGB2, HEY1, SOHLH1, TCF7L2, HOXA5, UNC5B,
SEMA6C, RPS27A, SOX11, HSPA4, EGFLAM, STAT1, HFE, FANCG, CD2AP, YEATS4, MSH6, NOG, RYR2, EYA1, RUNX1T1, DHH, EPS8, PLCG2, IL4, MAP1LC3C, CASP3, PGM3, SV2C, ARHGEF37, BRCA1,
LTBP1, UTRN, DSG2, CDK4, PTPRK, ERAS, GHRH, L1CAM, PAX6, SYT1, CADM4, WNT8A, FAF1, HS2ST1, RTN4R, TP53, NKX2-8, CEBPD, ITGB7, PIK3R1, SH2B1, DUSP6, DDR1, RBFOX1, IGF1,
BOC, SSX2, NRG2, NODAL, OGN, DNTT, S100A1, DOCK5, TEC, PKM, CEP43, PTCH1, AFF3, LEP, STAT5A, SOX8, GDNF, GJA1, SH2B2, E2F5, PLCB4, CELF3, PTGDR, RAD23A, MEIS3,
LRFN3, GAS6, KRT6A, MMP3, SLBP, UPK1A, AKT3, MT-CO1, COL4A4, EPHA3, SFRP2, RAG2, SNCA, RUNX3, MAF, FOS, RORA, DMRT1, C1QBP, RGS12, HSPG2, HTT, ARAF, ATOH1, NANOS2,
NTRK1, ELN, IHH, PLCL1, SNX11, SDC1, NCAM1, EWSR1, BRD4, CEBPA, TGFBR2, HBEGF, TET2, ALPL, FN1, FANCA, SPRED2, DCN, PSCA, CDH2, MEOX2, STAT6, NOTCH2, CASR, ERCC2,
FLT4, AHCYL1, FGFR4, CKAP5, FGF20, CNTNAP1, RASSF1, MYBL2, WDR62, MCL1, SLC1A2, VCAM1, HMCN2, KRT14, CBX6, KAT2B, SOX5, CCNA2, UBL4B, MMP10, PPP2R2C, NEDD1, CCAR2, EPHB1, VSX2,
PDIA2, GHR, PTPRC, SFRP1, FBN1, TNFSF11, CEP120, CD5, ABL1, NPPB, CD38, CLEC2L, HOXB2, GPC3, REM1, ALX4, LGR4, ACVR2A, MXRA8, FAM53A, GIP, CCNB2, PDE4DIP, GNA11, RAC2,
TOR1B, LHX2, SLC6A1, PTN, PTCH2, GPC1, MAGOH, ALB, VHL, ARHGEF16, PIAS1, TGFBR1, MDM2, NUMA1, GREM1, CHL1, ZFP64, FLNB, EPHB3, WEE1, GNAQ, NCK2, VEGFD, IRF6, BLNK,
AGRN, LAMA5, EREG, FGF23, FZD2, EPHB6, HOXB7, NHERF1, PML, WNT7A, FGF18, SNTB1, NUAK1, NSD1, COL6A6, DOK5, NOTCH2NLA, CIT, GATA6, TYRO3, STAB2, EXT1, SPRY1, SHANK1, CDX1,
MYO18A, FKBP1A, SMURF2, FHIT, OLR1, CLPTM1L, FGFR1OP2, LRRC10B, RAP1GAP, IFNA1, NOTCH1, NKX2-2, IGFBP3, NFE2L2, COL4A2, UBL7, IL3, OPCML, IRX4, DDR2, SYT7, SLC20A2, EPHA2, MMP13, PCNA,
WASL, PRKN, ANXA5, IFNA17, FNTA, EPHA5, WNT9B, SDC2, CHST11, UCMA, TMEM198, TRIM24, RARA, AGO1, KRT18, GNAS, TGFA, CEP126, PLCB2, LFNG, UNC13B, VWA7, RYK, SMAD3, PPP2R2B,
F3, ZNF395, CDKN1C, TAB3, CD9, CYP7A1, WNT7B, PIK3C2G, FOXD3, SCARB2, TBXT, ASPM, CDH5, CTLA4, ITGA2B, MEPE, FGF12, KIAA1549, PPARG, POU4F2, MMP2, MGMT, SHANK2, CDKN2C, CCNB1,
GFAP, SNAP25, NEUROG1, LCTL, DOK2, RTN4RL2, NRP2, GALNT1, SH3GL2, RHO, PDGFRA, SIN3A, BGLAP, ITGA4, MAP1LC3B2, KMT2D, FRK, BAMBI, RPL3L, MAP3K21, CBLN2, CCL3, AMBP, DLG3, SOCS2,
PTK2B, SYNGAP1, CCDC167, RAD54L, NCAN, GGTLC3, DND1, IL12RB1, IL27RA, EPHB4, AGO2, BOLA1, PIK3CD, FGFBP3, PBX1, CASP2, SETD2, COL7A1, HOXC8, BRINP1, HOXB6, RUNX2, NRG1, CNTN4, ACTN2,
ETV6, GJB6, SEMA6A, WNT1, IRX2, ATRX, NDST3, COL10A1, ZFTA, CASP9, PAX7, NID2, IFNB1, GAPDH, NOS2, SHOX2, TOR1A, GABARAPL1, SLC26A3, LEF1, FGF21, COL3A1, FCGR1BP, SPTBN2, F9,
CD4, ATM, CUX1, PTPRS, FGF17, WNT5A, ZBTB16, NEB, CCND1, MAPK4, PI3, MATN1, OGG1, LRRC4B, EMX2, THBS1, PLA2G6, MLH3, TLE1, NTRK3, FABP7, BCAN, GNRHR, EPS15, PTGFRN,
ETS1, SLC34A1, L3MBTL1, BMP1, ANGPT2, SPINT1, NTN1, POSTN, INS, NEK6, PDIK1L, EXT2, DNMT1, CD74, FOXP2, E2F4, INHBE, SHC2, CALCR, ATN1, RFX2, CDKN2B, ATXN2, SYP, PRDM1,
IL12RB2, GDF3, ZEB1, LOX, CTBP1, PDE6A, BAZ2A, CALCA, EPCAM, GCG, PPP3CA, TOP2A, BARX2, NTNG2, UBB, NOL3, HOXC4, ETV5, SV2B, EPN1, IDUA, TRAF6, FGFR2, DOK1, COL4A6,
JAK3, ETS2, CDC25C, PDGFD, LRP4, CDH13, CHD6, TCF19, AQP4, KIAA1958, MAPK3, MAGOHB, CD40, HS3ST2, GPC4, ACTG1, PDGFA, RBL1, LHX6, MX1, ROR2, RAD23B, BGN, CA9, CCNE1,
SULF1, PPP2R1A, CSPG4, VPREB1, TNFRSF11B, RALY, NES, HAND2, CRY2, DLX5, GATA2, C6orf47, SP1, UBQLNL, ERBB3, TERT, WNT3A, SUPT3H, TPR, DAZAP1, SLC26A2, IGHV4-38-2, NTF3, SCTR, KCTD10,
OTX1, LRFN2, RHEB, BCL6, COIL, AKR1B1, CRK, TXK, TLR4, FLT3LG, PTPN11, UGT1A8, PTPN2, DAPK1, SSX1, TCF3, KAZALD1, NPR2, MYC, SNTA1, ID1, TRIL, HNF4A, KMT5A, SPRY4,
ZFAND4, IFNGR2, PLCD4, ETV1, PRL, SOX3, GATA4, MSTN, HOXB5, CTTN, MMP7, SMARCB1, BMP4, A1BG-AS1, LEPROT, RPS27, CAV3, MAPK11, EGR1, GBX2, DMD, EPN3, PPARD, PAX3, TGFB1,
SMAD7, NELFA, LGR5, UBQLN2, CSF1R, ANGPT1, DOK6, TENT5C, STAG2, TRADD, PTK7, GJC2, EPHB2, ELAVL3, EGF, UBC, SHC1, OCA2, ACVR1B, NEDD8-MDP1, SNAI1, GLI1, TBX2, UGDH, KCNJ10,
GP6, MAPK9, DAB2IP, BCL9, AKT2, DOK4, FOXL2, GLI3, GDF1, PROK2, IDH2, FZD1, MTOR, BBS9, LIFR, TNF, IGF1R, SGCA, MEOX1, USHBP1, SDC3, DAZL, HAPLN2, CORT, ENAH,
EFNB1, ERVW-1, MAP2K1, EFNA1, SLC45A2, FOXO3, PRMT5, TMPO, RAB23, HSPA8, INSM1, CSMD3, TGFB3, MAZ, APLP1, DDIT3, LAMA1, PCSK9, SDC4, FMN1, PNCK, BCL2L1, UBD, LRRK2, GAB1,
VDR, OTX2, AASDHPPT, SH3GL1, RAF1, CTSK, ARID1A, NOP53, EPHA7, VAV3, SH3KBP1, DUSP9, SEC61G, FASN, FGF22, POU4F3, CDKN2D, ABL2, MLH1, CYLD, CD274, EZH2, HOXA7, SCRIB, PLA2G2A,
NHERF2, NTN3, XBP1, ETV4, LRRK1, IDH1, FGF1, DIS3, DLX1, CA3, MMP9, UGT1A1, GHRHR, SMO, POLD1, HES5, WNT11, CD101, SOCS1, COL4A1, RXRA, DVL3, GLIPR1, EIF4EBP1, EVC,
NANOG, KRT20, HIF1A, MAP2K2, NDST1, ISG15, ITGAV, TRIM21, PDGFC, FOXM1, COL5A2, GPC6, IGF2R, RB1, EIF2AK3, MAP2K7, EVC2, WNT2, CDC42BPB, CDC37, SALL3, YAP1, PLP1, EPHA1, PIK3R2,
EIF2S2, SOS2, PHLPP2, UPK2, NEURL1, PHEX, APOBEC3A, PIK3C2B, ITGA3, LRP6, RHOA, PLEK, ITPKB, BRCA2, IVD, FZD4, TMEM129, GK, EPN2, ITGA7, DAG1, NECTIN1, KIF5B, COL1A2, ISL1,
VENTX, IL2, GALNT12, SULF2, NPM1, PIK3AP1, SMAD6, ENG, IGFBP2, RASA1, GRHL2, PRMT1, ERBB4, FOXO1, KLF3, TRAF3, CDC42, CAMSAP3, SOX9, ITGA5, ID3, CAPN1, BMPR1B, GGT2P, IPMK,
CYCS, CDNF, MT-CYB, TLR2, FOXF1, SHH, FYN, NKX2-1, NOS1, E2F1, FLRT2, SOCS3, DHFR, PLAUR, SALL4, MUTYH, WDCP, AURKA, CYP27B1, RSPO2, MYOM2, COL9A3, DYNC1I1, ABCF1, GRAP2,
IL33R, SHOX, RPL3, SRC, FGF19, IGFBP5, HSPA1B, DOCK2, MST1R, IFNA2, DMRTC2, MAPK8, PTEN, DKK1, UIMC1, ADAMTS3, PTPRU, MMP15, DLX2, ETNK1, NEDD8, CDR2, WNT16, CBLB, CNTN1,
SPARCL1, IL10, SPRY3, LRRTM1, TJP2, HHIP, SALL2, CBL, ACVR1, H3-7, ECT2L, ROS1, CHD7, SOX2, FLRT3, ERBB2, VCL, CCN2, ABCA10, POLE, MAGEA4, EML4, IGFBP7, EDAR, DLG2,
COL21A1, CHAD, CRKL, TUBB2A, ID4, FZD10, ITGB4, ITGB6, JAG2, SH3GL3, CDH1, COL2A1, EPYC, UNC5C, MYH11, PRKCZ, IFT88, PDE6B, CNTRL, VSTM4, NOS3, WNT3, TACC2, WNT6, FGFBP1,
FGF16, LCT, AREG, EFNA5, ALK, HMOX2, TGFB2, GBA2, ECT2, GABARAPL2, LRIG3, FBXW7, ZIC1, IFNGR1, RELN, TCF12, RBPJ, REST, FRZB, FNDC3A, PGRMC2, MOG, RBFOX3, SMARCA4, ADAMTS5,
PTPRT, DMP1, SHC3, CHRM1, PTPRQ, FOXA2, VANGL2, FGF4, H3-3A, HOXD1, CDKN2A, FRS2, COL27A1, CDH8, WNT2B, COL1A1, TACC1, COL18A1, CD44, SMARCA5, LRRC24, JUN, TMEM231, DELE1, PLCG1,
RASAL2, GDF5, FLNA, KDM6A, BIRC5, RIPK1, LMNA, HDGF, MMP1, TNS1, BMP2, KLB, CSMD1, SATB2, NR2F1, POTEF, NKX6-2, TGM1, MMD2, ZKSCAN3, NRP1, UBL4A, PTPN1, ZMYM2, BAG4,
COL9A2, NKX2-5, MUC1, SYT2, SERPINE1, INSR, ZBTB10, PLA2G4B, NDST4, BIRC3, DRD1, PAX5, BMP6, SPTBN5, EP300, HMCN1, SSX3, CCDC6, JAK2, NSD3, CNMD, NDST2, FOXG1, PLCL2, EFNB2,
ALAD, CCND3, AXIN1, CXCL12, KRT5, WIF1, EGR2, AKR1B15, ADAM12, KIRREL2, IGLL5, HDAC1, ZEB2, ITGB3, SF1, SPRED1, SOX4, MEF2C, DLL1, ABCA1, GALNT3, ICAM1, EPHA6, HIC1, PINK1,
SH3GLB2, KMT2C, PGF, TP63, VWA1, PECAM1, NFIB, BICC1, PVALB, APTX, SIN3B, DOCK4, SIX3, NOSTRIN, CHADL, IGSF3, CNTN6, RHOG, RARB, COL16A1, BMPR1A, PTPN6, RBFOX2, GRAPL, MYD88,
ANOS1, MAPK10, CASP7, PPARGC1A, NCAM2, S100A6, FGF9, ROBO4, PLCH1, WNT5B, PTPRD, NFASC, E2F3, NCK1, DDX4, BMP3, CXCL1, CASP8, S100A8, SLC34A3, MKI67, SPARC, SCT, PTPRF, FAU,
GNRH1, NOTCH3, MAP1LC3A, BAIAP2L1, HAPLN1, PTHLH, CLDN1, SMAD9, CHRD, PTPRH, PIK3CA, E2F2, PALB2, BMP15, UBN1, STAT2, MTSS2, PLCE1, ROBO1, ZP2, PDGFRB, VEGFA, NUDT6, TYMS, SLC25A16,
NTF4, PROM1, CRB2, BMPR2, HOXA9, SPRY2, VEGFB, CRB1, PIK3CB, NTRK2, PAPSS2, LMX1A, LRP1B, TP73, TRNP1, ASCL1, ENTHD1, IGSF8, FGF3, ACAN, STAT5B, ARID1B, CDH11, SLC45A3, APPL1,
UBQLN4, QDPR, DUSP7, MAPK15, CD22, COL11A1, JRK, GNL1, HS6ST1, PLAU, BACE1, PBRM1, HSPB3, RNF213, NTNG1, ITGA6, FOXA1, PF4V1, CELSR2, FAT1, EFNA3, LRP5, HGF, MOCS3, EN2,
CACNA1S, NR2E1, OGA, ABCG2, LRIT1, USP8, ZIC2, PLS3, SEPTIN14, HMGA2, GRB7, PF4, BRSK1, VCAN, ACP5, NSD2, OASL, EMX1, HEYL, ABCA9, ITCH, NF1, SLC16A9, ARRDC3, CXCL8,
EFNA4, DVL1, GYPA, MAP3K7, CFP, FGF13, PSEN1, NEUROD1, IGFALS, SLC2A4RG, ABCA8, CEACAM5, PIK3CG, TBX3, TWIST1, ATF7IP, FGF7, ZNF703, RNF39, NR3C1, VEGFC, FOXJ1, ESRP2, NKX3-2, RBM24,
NR2F2, GDF10, NRCAM, ARID2, PARK7, FZD5, COL6A3, CRY1, PCLO, PMS1, GABARAP, FGF5, YES1, APOB, CBLC, KRT7, SIX1, EYS, MUSK, MITF, MAPK1, TIMP3, NOTCH4, SH3GLB1, TGFB1I1,
CASP6, CCND2, RPS6KA1, CDKN3, NGF, GFRA1, MYO6, ITGA2, DICER1, HHEX, OSR2, CTNNB1, AFP, EFNA2, IRX3, GABRB1, NR1H3, NRG3, FGF11, GGT1, PLCH2, OLIG2, WNT9A, PDPN, AMH,
ASGR2, CNTN3, IRS1, CDC25A, PLCZ1, SIRT1, BRAF, BDNF, NPDC1, SMAD5, LORICRIN, IFNG, CDKN1B, RTN4RL1, TRIM26, MATN3, IGBP1, STAT3, PAX2, REV1, FZD6, FLT3, MYCL, TACC3, DOK3,
HEY2, POU5F1, KRT4, GRAP, FGF6, ADGRA3, FOXN1, OMD, SLC1A3, APP, NTN5, MYCN, FGF2, THY1, TSC2, FREM1, TMPRSS2, CREB1, NGEF, SLC34A2, KIT, SLIT3, JAM3, IRF9, ENO2,
ITGB1, RNF41, CYP2C8, EPS15L1, PLCD3, SMAD4, LRIT3, IL6, FGF14, RYR1, WWP2, GPC2, SGCD, SIGLEC1, CREBBP, EOMES, PPARA, FGFRL1, GAD1, SP7, WT1, SOX17, MAD1L1, MET, AXIN2,
GPC5, FZD7, IBSP, BRSK2, GLUL, AIFM1, OFD1, CRH, TUBB, SHOC2, PLXNB1, NNMT, OSTF1, HMX1, IGDCC3, MYO7A, PLCB1, AR, LRTM2, NRAS, ROR1, SUDS3, EMD, CLPB, JAG1,
CEBPB, NEDD4, FBN3, RAG1, PTH, TBCE, SV2A, RET, GATA3, IFNA21, THAP2, LAPTM4B, ALDH1L1, HSP90AB1, COL4A5, COL9A1, NPPA, IGFBPL1, MTAP, WWOX, RAC3, HP, SALL1, MSH2, CERS1,
NGFR, PLG, APOE, APLP2, TJP1, IRF4, KL, NF2, BMP7, PGR, ACTB, LIG3, WNT4, RECQL4, PPFIA3, NKX2-4, LYN, KRAS, GPS2, DOCK3, KIF21A, DUSP12, COMP, CYP24A1, COL11A2,
ECM2, ROCK1, SLC6A8, SLC14A1, FRS3, MATN4, DNMT3A, TWIST2, EDA2R, USH2A, STK11, TK1, LCP1, AKT1, SMURF1, PTH1R, ASPN, CD34, ESRP1, H3-3B, ASGR1, BANK1, VIM, MMP12, TGFBR3,
PRDM14, IL18, EGFR, MSX1, MCAM, PIK3R3, PKDCC, ESR1, PTK2, COL5A1, UPK3A, FGF8, PLCD1, MMP14, WWP1, PDGFB, RRAS2, ROBO2, ROCK2, GYPC, SEMA5B, KRT8, ILKAP, DCBLD2, PTPRZ1,
SMAD2, MAG, FSHB, MAFB, ITGA9, SLC24A5, TTN, NEDD4L, TRAF7, NPPC, AXL, FMNL2, B2M, PROX1, JAK1, ENPP1, BMP5, NEK7, NPR3, SMN2, CHD5, ALDH7A1, CCNA1, CDX2, SNAI2,
PDE6G, DVL2, SLC2A4, LIF, POR, E2F6, PXN, SOS1, LETM1, MDM4, CAMK2B, TBR1, CDKN1A, FOXC2, SOX10, SHC4, UNC5A, ADGRG1, GLI2, KLF4, KMT2B, NKX2-3, STUM, ANGPT4, NEURL1B,
HGFAC, FZD9, CDK6, CNTN5, EPHA4, TSC1, PTGS2, STAT4, UBQLN3, BTK, MAPK8IP2, SPP1, HRAS, SMN1, PMS2, ZNF233, IL6R, GRB2, PLCB3, CADM3, TBX1, LMTK3, KDR, PAX9, FZD8,
HOXA2, SOST, UBBP4, CSF1, CKS1B, SOX6, FLT1, AKR1B10, DUSP5, ROBO3, LINGO1, TBX21, SLC6A13, HSP90AA1, MAP1LC3B, FGA, GDF6, FCER1G, LHX1, CXCR4, FMOD, SOHLH2, IGF2, OTC, CDC25B
